Transcription factor: WT1 (WT1 transcription factor)
Species: Homo sapiens
Database: ChEA3 tissue library, prostate
Content: genes co-expressed with the factor in samples of this tissue

Co-expressed genes (300):
TUBA3C, DMRT1, CLEC12B, NXF3, H3-4, NR5A1, SSTR3, H2BC1, DEFB123, FATE1, PRM2, PRM1, DEFB119, SUSD3, MAGEB1, PRND, TRPC5OS, H2AC1, SYCN, TBX22, DPEP1, SERPINA5, RTL9, CST9L, TKTL1,
GATA4, EPPIN-WFDC6, PHF24, OOSP2, DCAF8L2, BOD1L2, TKTL2, TMEM229A, SNX33P1, MMD2, LAMC3, DHH, APOA1, DDX4, AKAP4, HDGFL1, SMCP, SPATA8, ILDR2, HSD17B3, HSF5, DCAF12L1, KIAA1210, INHA, GATA5,
H2BC2P, FAM236A, SOHLH1, ACTL7B, VSIG1, MBNL3, WFDC6, RNF17, ZNRF4, ACE2, ACTL9, LLNLF-136C3.1, SUPT20HL2, C16orf82, H4C6, TNP1, IRGC, TCEAL6, REEP1, CETN1, ACTRT2, SOX3, MRO, PRPS2, PASD1,
H1-6, UTF1, CT47A1, DCAF4L2, MYO7A, CAND2, LUZP4, PLXNC1, RP5-862P8.2, CYP11A1, SLC52A3, DCAF4L1, CDH23, RNASE1, GLUD2, ISYNA1, C18orf63, ANHX, NDRG4, PHF7, CILP, TRIM71, ANKRD7, TAF7L, CHST3,
MAGEB16, NPTX2, KEL, SPOCK2, MAGEB3, MMP15, DPEP3, STAR, ERBB4, CCDC42, ANKRD63, GPRC5B, CHODL, WNT8B, PTGDS, GSTA2, ACTL7A, CT47A6, DCAF12L2, TCEAL5, WIPF3, PGK2, DISP1, TMX4, FBLN2,
AQP5, JCAD, CNNM1, CHPF, DUSP9, GPC5, FBXO21, CLDN11, TTYH2, USP2, MAGEB4, REG3G, PGLYRP2, FAM133A, ZPBP, ZNF444P1, KCNH2, ACSBG2, CD300LG, RCC1, ZNF536, TAF5, DSCC1, B3GLCT, DAZL,
HTR3A, TYRO3, ADAD1, WNK3, GDF10, PIWIL2, ACRBP, AARD, SKA3, CFAP46, SPO11, AC004381.6, FRMPD1, CCDC70, FUOM, FAM53B, CLPB, PLCD1, RFC3, WNT10B, GSC2, AMH, RBMXL2, LYZL1, CITED1,
PDX1, NUP160, SUPV3L1, ISOC2, MARK2P9, GTF3A, GINS1, TAFA4, CDC20P1, FRAT2, CMTM2, MEX3B, GPR26, VASH2, KCNJ9, AADAT, AMHR2, SLC43A1, RP4-604G5.3, TBCCD1, NDC1, MAGEA1, SLC39A8, FAM81A, LELP1,
KLHL15, DNAJC22, TUBA3E, CSDC2, DBF4, HSPH1, GNPNAT1, DDIAS, PDXP, DLAT, RBM46, PLAAT5, RNASEH2A, GPR37, PPIF, KCNK13, MESP2, IGSF11, SLC30A3, PLK5, PLPP7, LIN9, MARK2P17, TMEM97, ERCC6L,
PDSS1, COQ8A, PBK, HARBI1, FGD5P1, NXF2B, GPC6, CYP26B1, SLAIN1, ZNF711, TGIF2LY, PANK1, RTKN2, ALG1L15P, SLC25A15, MRPS16, FDXR, IL17D, KLHL35, GABRA5, TUBA3D, EFNA2, ZAR1L, ZDHHC20, ZNF280B,
CMBL, GSTA1, ARHGEF26, DCAF6, MPC2, TIMM8A, ARHGAP19, NEK2, DNMT3B, METTL13, HPS5, TMEM185B, RANP1, MMS19, GLRX2, C2orf69, DNA2, HBQ1, XPO4, ABCD1, SCML2, SYCE2, RP11-544M22.3, EPOP, SACK1D,
RAB3IL1, ZNF670, GAL, ALKBH5, CTSV, PEX5, MARS2, RP11-651P23.4, LYZL6, ST6GALNAC1, FRAT1, PIWIL1, PARPBP, TDRD9, SPRTN, HLTF, PAGE1, CDK1, HASPIN, FZD9, TOR3A, HS6ST1, MTMR6, NUP133, C1QTNF4
